Viral_Ruutu02_44genes
Homo sapiens, GeneSigDB

Table II ? Downregulated Genes in All Passages of UT-DEC-1 (an HPV-33-positive cell line) Compared to Control Keratinocytes and Average Fold of Downregulation

Tissue: Viral
Study organism: Human
Platform: Clontech_Atlas_13K
Source paper: PMID 12115547, Table21

Genes (39):
ABL1, ALKBH1, BIK, BTG2, CASP9, COL18A1, COL4A2, DTYMK, FOSL2, GNRHR, HGFAC, HLA-DOA, HMMR, IL1RN, KRT13, KRT4, LAMA4, MAP3K14, MTOR, MXD4, MYCN, NCOR2, NME3, NOTCH4, PLCB4,
PPP2R5B, RARG, SEMA3F, SERPINB2, SFRP5, STAM, THBS2, TIMP3, TP53BP2, TYRP1, UGT2B15, VAV1, VCAN, ZYX
